Organism: Rattus norvegicus
Source: Alliance of Genome Resources disease annotations
Evidence codes: IEA electronic annotation

Associated genes (1):
- Bnc1 (basonuclin zinc finger protein 1): implicated via orthology, IEA based on BNC1 (Hsa), Bnc1 (Mmu)

Disease: primary ovarian insufficiency 16
A primary ovarian insufficiency that is characterized by onset of amenorrhea early in the fourth decade of life, accompanied by elevated follicle-stimulating hormone levels and low estradiol levels and that has material basis in heterozygous mutation in the BNC1 gene on chromosome 15q25.
Identifier: DOID:0080873
Synonyms: genetic non-acquired premature ovarian failure; POF16; premature ovarian failure 16
Parent terms: is a autosomal dominant disease; is a primary ovarian insufficiency
